Mitochondrial part
Homo sapiens, Enrichr library Jensen COMPARTMENTS

Set type: proteins located in a subcellular compartment
Resource: http://compartments.jensenlab.org/

Genes (973):
AADAT AASS ABAT ABCA12 ABCA8 ABCA9 ABCB10 ABCB6 ABCB7 ABCB8 ABCD3 ABCE1 ABCF2 ABCG2 ABHD10 ACAA2 ACACB ACAD10 ACAD11 ACAD8 ACAD9 ACADL ACADM ACADS ACADSB
ACADVL ACAT1 ACO2 ACOT2 ACOT9 ACSF2 ACSF3 ACSL1 ACSL3 ACSL4 ACSL5 ACSL6 ACSM1 ACSM2A ACSM2B ACSM3 ACSM4 ACSM5 ACSM6 ACSS1 ADAP2 ADHFE1 ADPRS AFG3L2 AGK
AGPAT5 AGXT AGXT2 AIFM1 AIFM2 AIFM3 AK2 AK3 AK4 AKAP1 AKR1B15 ALAS1 ALAS2 ALDH18A1 ALDH1B1 ALDH1L2 ALDH2 ALDH3A2 ALDH4A1 ALDH5A1 ALDH6A1 ALDH7A1 ALKBH7 AMBRA1 AMT
ANKZF1 ANXA1 APOO APOOL ARG1 ARG2 ARL2 ARL2BP ARMCX3 ASPNAT ASS1 ATAD3A ATAD3B ATCAY ATF2 ATG4D ATP5F1A ATP5F1B ATP5F1C ATP5F1D ATP5F1E ATP5F1EP2 ATP5MC1 ATP5MC2 ATP5MC3
ATP5ME ATP5MF ATP5MG ATP5MGL ATP5MJ ATP5MK ATP5PB ATP5PD ATP5PF ATP5PO ATXN3 ATXN3L AUH AURKAIP1 BAD BAK1 BAX BBC3 BCAT2 BCKDHA BCKDHB BCKDK BCL2 BCL2A1 BCL2L1
BCL2L10 BCL2L11 BCL2L13 BCL2L2 BCL2L2-PABPN1 BCO2 BCS1L BDH1 BECN1 BID BIK BLOC1S1 BMF BNIP3 BNIP3L BOK BPHL BRI3BP BTD C19orf12 C1QBP C2orf15 CA5A CA5B CABS1
CARD19 CARS2 CASP8 CASQ1 CAT CBR4 CCAR2 CCDC90B CDS2 CEBPZOS CEP89 CHCHD1 CHCHD10 CHCHD2 CHCHD3 CHCHD4 CHCHD5 CHCHD6 CHCHD7 CHDH CHPF CIAPIN1 CIDEA CIMAP2 CISD1
CISD2 CKMT1A CKMT1B CKMT2 CLPP CLPX CLU CMC4 CNP COA1 COA3 COA4 COA6 COA7 COASY COQ10A COQ10B COQ2 COQ3 COQ4 COQ5 COQ6 COQ7 COQ8B COQ9
COX10 COX11 COX14 COX15 COX16 COX17 COX18 COX19 COX20 COX4I1 COX4I2 COX5A COX5B COX6A1 COX6A2 COX6B1 COX6B2 COX6C COX7A1 COX7A2 COX7A2L COX7B COX7B2 COX7C COX8A
COX8C COXFA4 COXFA4L2 COXFA4L3 CPOX CPS1 CPT1A CPT1B CPT1C CPT2 CRAT CREB1 CRLS1 CS CSDE1 CYB5A CYB5B CYB5R3 CYC1 CYCS CYP11A1 CYP11B1 CYP11B2 CYP24A1 CYP27A1
CYP27B1 D2HGDH DAP3 DARS2 DBT DDX28 DDX3X DECR1 DGUOK DHFR2 DHODH DHRS1 DHRS2 DHTKD1 DHX30 DIABLO DIMT1 DLAT DLD DLST DMAC2L DMGDH DMPK DNA2 DNAJA3
DNAJC11 DNAJC15 DNAJC19 DNM1 DNM1L DNM2 DNM3 DTYMK DUSP18 DUSP21 E7EVK2 EARS2 ECHS1 ECI1 ECSIT EFHD1 ELAC2 EPHA4 ERAL1 ERBB4 ETFA ETFB ETFBKMT ETFDH ETHE1
ETNPPL EXOG FAHD1 FARS2 FASTK FASTKD2 FASTKD5 FBXL4 FDX1 FDX2 FDXR FECH FGR FH FIS1 FKBP8 FLAD1 FLVCR1 FOXRED1 FPGS FUNDC1 FUNDC2 FXN FZD9 GADD45GIP1
GARS1 GATM GCAT GCDH GCSH GDAP1 GFER GFM1 GFM2 GGNBP1 GHITM GIMAP5 GJA1 GK GK2 GLDC GLRX2 GLRX5 GLS GLS2 GLUD1 GLYAT GOLPH3 GOT2 GPAM
GPAT2 GPD2 GPER1 GPT2 GPX1 GRAMD4 GRPEL1 GRPEL2 GRSF1 GSR GSTK1 GUF1 HADH HADHA HADHB HAGH HARS2 HAX1 HCCS HERC2 HIBADH HIBCH HIGD1A HIGD2A HK1
HK2 HMGCL HMGCS2 HSD17B10 HSD17B8 HSD3B1 HSD3B2 HSPA1L HSPA9 HSPD1 HSPE1 HTRA2 HYKK IARS2 IBA57 IDH2 IDH3A IDH3B IDH3G IFI27 IKBKE IMMP1L IMMP2L IMMT ISCA1
ISCU IVD KARS1 KGD4 KMO L2HGDH LACTB2 LARS2 LDHAL6B LDHD LETM1 LETM2 LETMD1 LGALS3 LIAS LIPT1 LIPT2 LONP1 LPIN1 LRPPRC LRRC59 LRRK2 LYN LYRM4 LYRM7
MAIP1 MALSU1 MAOA MAOB MAPK8IP1 MARCHF5 MARS2 MAVS MCCC1 MCCC2 MCEE MCL1 MCU MCUB MCUR1 MDH2 ME2 ME3 MFF MFN1 MFN2 MGARP MGST1 MICOS10 MICOS13
MICU1 MICU2 MIEF1 MIEF2 MIGA1 MIGA2 MIPEP MLXIP MLYCD MMAA MMAB MMUT MOAP1 MPC1 MPC2 MPG MPV17 MPV17L2 MRPL1 MRPL10 MRPL11 MRPL12 MRPL13 MRPL14 MRPL15
MRPL16 MRPL17 MRPL18 MRPL19 MRPL2 MRPL20 MRPL21 MRPL22 MRPL23 MRPL24 MRPL27 MRPL28 MRPL3 MRPL30 MRPL32 MRPL33 MRPL34 MRPL35 MRPL36 MRPL37 MRPL38 MRPL39 MRPL4 MRPL40 MRPL41
MRPL42 MRPL43 MRPL44 MRPL45 MRPL46 MRPL47 MRPL48 MRPL49 MRPL50 MRPL51 MRPL52 MRPL53 MRPL54 MRPL55 MRPL57 MRPL58 MRPL9 MRPS10 MRPS11 MRPS12 MRPS14 MRPS15 MRPS16 MRPS17 MRPS18A
MRPS18B MRPS18C MRPS2 MRPS21 MRPS22 MRPS23 MRPS24 MRPS25 MRPS26 MRPS27 MRPS28 MRPS30 MRPS31 MRPS33 MRPS34 MRPS35 MRPS5 MRPS6 MRPS7 MRPS9 MRRF MRS2 MSTO1 MT-ATP6 MT-ATP8
MT-CO1 MT-CO2 MT-CO3 MT-CYB MT-ND1 MT-ND2 MT-ND3 MT-ND4 MT-ND4L MT-ND5 MT-ND6 MT3 MTARC1 MTARC2 MTCH1 MTCH2 MTERF1 MTERF2 MTERF3 MTERF4 MTFP1 MTG1 MTG2 MTHFD1L MTHFD2
MTHFD2L MTHFS MTOR MTRF1L MTRFR MTX1 MTX2 MTX3 MUL1 MYO19 MYOC NAGS NARS2 NAXD NAXE NDUA7 NDUFA1 NDUFA10 NDUFA11 NDUFA12 NDUFA13 NDUFA2 NDUFA3 NDUFA5 NDUFA6
NDUFA7 NDUFA8 NDUFA9 NDUFAB1 NDUFAF1 NDUFAF2 NDUFAF3 NDUFAF4 NDUFAF5 NDUFAF6 NDUFAF7 NDUFB1 NDUFB10 NDUFB11 NDUFB2 NDUFB3 NDUFB4 NDUFB5 NDUFB6 NDUFB7 NDUFB8 NDUFB9 NDUFC1 NDUFC2 NDUFC2-KCTD14
NDUFS1 NDUFS2 NDUFS3 NDUFS4 NDUFS5 NDUFS6 NDUFS7 NDUFS8 NDUFV1 NDUFV2 NDUFV3 NFS1 NIPSNAP1 NLN NLRX1 NME1 NME1-NME2 NME2 NME4 NNT NOA1 NR3C1 NRGN NSUN3 NSUN4
NT5M NUBPL NUDT1 NUDT13 NUDT2 NUDT9 OAT OCIAD2 OGDH OGDHL OMA1 OPA1 OTC OXA1L OXCT1 PABPC5 PAM16 PANK2 PARG PARK7 PARL PARS2 PC PCCA PCCB
PCK2 PDE12 PDE2A PDHA1 PDHA2 PDHB PDHX PDK1 PDK2 PDK3 PDK4 PDP1 PDP2 PDPR PDSS1 PDSS2 PEMT PET100 PGAM5 PGR PGS1 PHB1 PHB2 PHYKPL PI4KB
PIN4 PINK1 PISD PITRM1 PLA2G4A PLA2G4B PLD6 PLN PLSCR3 PMAIP1 PMPCA PMPCB PNPLA7 PNPT1 POLG POLG2 POLRMT PPA2 PPIF PPM1K PPOX PPP1CC PPP1R15A PPP2R2B PRDX3
PRDX5 PRELID1 PRELID2 PRELID3A PRELID3B PRIMPOL PRKAR2B PRKCA PRODH PRODH2 PRORP PSEN1 PTCD1 PTCD3 PTPMT1 PUS1 PYCR1 PYCR2 QARS QTRT1 QTRT2 RAB11FIP5 RAB32 RAD51 RAF1
RARS2 RDH13 REEP1 REXO2 RHBDL1 RHBDL2 RHBDL3 RHOT1 RHOT2 RMDN3 RNASEL RNF144B RNF185 RNF5 ROMO1 RPS3 RPS6KB1 RSAD2 RTN4IP1 SAMM50 SARDH SARM1 SARS2 SCO1 SCO2
SDHA SDHAF1 SDHAF2 SDHAF3 SDHAF4 SDHB SDHC SDHD SFXN1 SFXN2 SFXN3 SFXN4 SFXN5 SH3GLB1 SHC1 SHMT2 SIRT3 SIRT4 SIRT5 SLC11A2 SLC25A1 SLC25A10 SLC25A11 SLC25A12 SLC25A13
SLC25A14 SLC25A15 SLC25A16 SLC25A18 SLC25A19 SLC25A2 SLC25A20 SLC25A21 SLC25A22 SLC25A23 SLC25A24 SLC25A25 SLC25A26 SLC25A27 SLC25A28 SLC25A29 SLC25A3 SLC25A30 SLC25A31 SLC25A32 SLC25A33 SLC25A34 SLC25A35 SLC25A36 SLC25A37
SLC25A38 SLC25A39 SLC25A4 SLC25A40 SLC25A41 SLC25A42 SLC25A43 SLC25A44 SLC25A45 SLC25A46 SLC25A47 SLC25A48 SLC25A5 SLC25A51 SLC25A52 SLC25A53 SLC25A6 SLC27A3 SLC3A1 SLC44A1 SLC8A3 SLC8B1 SLC9B2 SMCP SMDT1
SMIM20 SNN SNPH SOD1 SOD2 SORD SOX10 SPART SPATA18 SPATA19 SPG7 SPNS1 SQOR SRC SSBP1 ST20 STAR STARD13 STAT3 STING1 STMP1 STOML2 SUCLA2 SUCLG1 SUCLG2
SUOX SUPV3L1 SURF1 SYNJ2BP TAFAZZIN TAMM41 TARS2 TDRD7 TEFM TERT TFAM TFB1M TFB2M THEM4 THEM5 THOP1 TIGAR TIMM10 TIMM10B TIMM13 TIMM17A TIMM17B TIMM21 TIMM22 TIMM23
TIMM23B TIMM44 TIMM50 TIMM8A TIMM8B TIMM9 TIMMDC1 TK2 TMBIM6 TMEM11 TMEM126A TMEM126B TMEM14C TMEM70 TMLHE TOMM20 TOMM20L TOMM22 TOMM34 TOMM40 TOMM40L TOMM5 TOMM6 TOMM7 TOMM70
TOP1MT TP53 TP53AIP1 TRAP1 TRIAP1 TRIT1 TRMT10C TRMT5 TRMT61B TRNT1 TSFM TSPO TST TTC19 TUFM TWNK TXN2 TXNIP TXNRD2 TYMS UBIAD1 UCP1 UCP2 UCP3 UQCC1
UQCC2 UQCC3 UQCR10 UQCR11 UQCRB UQCRC1 UQCRC2 UQCRFS1 UQCRH UQCRQ USP30 VAMP1 VAT1 VDAC1 VDAC2 VDAC3 VPS13C VRK2 WARS2 WASF1 WDR93 YARS2 YME1L1
